negative regulation of neuron apoptotic process
Gallus gallus, Gene Ontology annotations

Any process that stops, prevents, or reduces the frequency, rate or extent of cell death by apoptotic process in neurons.

Identifier: GO:0043524
Synonyms: down regulation of neuron apoptosis; down-regulation of neuron apoptosis; downregulation of neuron apoptosis; negative regulation of programmed cell death, neurons
Parent terms: is a negative regulation of apoptotic process; is a regulation of neuron apoptotic process
Regulates: negatively regulates neuron apoptotic process
Child terms with annotated genes: negative regulation of oxidative stress-induced neuron intrinsic apoptotic signaling pathway (9); negative regulation of endoplasmic reticulum stress-induced neuron intrinsic apoptotic signaling pathway (2); negative regulation of motor neuron apoptotic process (2)
Aspect: biological process
Evidence codes: IBA biological aspect of ancestor; IDA direct assay; IEA electronic annotation; IMP mutant phenotype; ISS sequence or structural similarity

Genes annotated directly (6):
- CNTF (ciliary neurotrophic factor): involved in, IDA PMID:2322465; IEA; ISS; IBA
- IGF1 (insulin like growth factor 1): involved in, IMP (occurs in vestibulocochlear nerve) PMID:14550788
- NTRK1 (neurotrophic receptor tyrosine kinase 1): involved in, IEA; ISS
- NTRK2 (neurotrophic receptor tyrosine kinase 2): involved in, ISS
- RETREG1 (reticulophagy regulator 1): involved in, IBA; IEA
- STAT3 (signal transducer and activator of transcription 3): involved in, ISS

Genes annotated directly: involved in, IBA (4):
- FAIM2 (Fas apoptotic inhibitory molecule 2)
- TMBIM1 (transmembrane BAX inhibitor motif containing 1)
- BDNF (brain derived neurotrophic factor)
- NGF (nerve growth factor)

Genes annotated directly: involved in, IEA (33):
- ISL1 (ISL LIM homeobox 1)
- CNTFR (ciliary neurotrophic factor receptor)
- CHL1 (cell adhesion molecule L1 like)
- POU4F1 (POU class 4 homeobox 1)
- IL6ST (interleukin 6 signal transducer)
- VSTM2L (V-set and transmembrane domain containing 2 like)
- SLC1A1 (solute carrier family 1 member 1)
- A0A8V0ZVA9
- TMBIM4 (transmembrane BAX inhibitor motif containing protein 4)
- TOX3 (TOX high mobility group box family member 3)
- KDR (kinase insert domain receptor)
- GDNF (glial cell derived neurotrophic factor)
- EN1 (engrailed homeobox 1)
- PPT1 (palmitoyl-protein thioesterase 1)
- PARK7 (Parkinsonism associated deglycase)
- SEMA3E (semaphorin 3E)
- KDM2B (lysine demethylase 2B)
- SOD2 (superoxide dismutase 2, mitochondrial)
- CRLF1 (cytokine receptor like factor 1)
- PLXND1 (plexin D1)
- EN2 (engrailed homeobox 2)
- PRKCI (protein kinase C iota)
- PARK2 (parkin RBR E3 ubiquitin protein ligase)
- FZD9 (frizzled class receptor 9)
- FOXB1 (forkhead box B1)
- SIX5 (SIX homeobox 5)
- FGF20 (fibroblast growth factor 20)
- KIF14 (kinesin family member 14)
- UNC5B (unc-5 netrin receptor B)
- CLCF1 (cardiotrophin-like cytokine factor 1)
- WFS1 (wolframin ER transmembrane glycoprotein)
- NPPC (natriuretic peptide C)
- PINK1 (PTEN induced putative kinase 1)

Further genes annotated to more specific terms (9):
ATF4 FZD1 VPS54 A0A8V1A7Z6 NONO ZPR1 CTNNB1 HIF1A IL10
